Organism: Homo sapiens
Source: ChEA3 tissue library, upper GI
Content: genes co-expressed with the factor in samples of this tissue

Co-expressed genes (300):
RPS16P8, LL0XNC01-116E7.1, AP000350.6, XXBAC-B444P24.10, FNDC9, HRH3, TMEM179, NEUROD4, ECEL1P2, PCDHA11, HCN2, PTPN20, RELL2, SOX4, ERC2, KLHDC2, MTCYBP28, PCDHA7, CASQ1, DNALI1, DDX25, TEX21P, CLCN4, ADAMDEC1, SCRT1,
USP7, ARHGAP42, CCDC28A, RP11-134F2.8, XYLB, SEC14L1, CDK5R2, RP11-1264N5.1, RP11-567O18.1, LINGO2, AC104634.3, STMN1, LRRFIP2, APBA1, JAKMIP2, RP11-44D5.1, ALK, MARS2, BRD9, CCBE1, PLEKHM3, RPL12P28, RP11-178C3.6, KLF6, RP4-791K14.2,
ZNF792, PSME3IP1, RPL17P22, ACAD8, PLPBP, STMN2, GLULP5, KCTD16, TRAM1L1, HMOX2, CRHBP, GPN3, RSPRY1, ZNHIT3, KCNQ5, GTF2IRD1, B3GALT1, CAVIN4, USP47, PNRC2P1, EBF3, RPS8P3, F12, MTCL3, AC092933.4,
HNRNPCP8, TUBA5P, SNPH, TRIM60, RNF130, CACNB3, CCR10, FOXRED1, AFAP1, DYM, ADD2, TRPA1, S1PR3, SCAMP5, AC006978.6, ARL15, TUBB1, CCDC186, HOXD1, NR4A2, NNAT, PARD6A, DNAJC12, AC008753.3, DNAJC25,
SAMD10, PRSS12, ZMYM5, PABIR3, LRRTM1, PTPN21, OLFM3, SUCLG1, NPAS4, INA, DCAF12L2, SNAPC4, NDUFB5, CORO1B, GPRIN1, RP11-157L3.11, PLCB1, CRMP1, ATP6V1E2, RNASEK, PELO, AARS2, RAB11FIP4, PDZD9, MICU3,
MEX3A, TEDDM1, RP11-169K16.8, KALRN, RP3-403A15.5, ZNF443, TESPA1, ZIK1, SNAP91, CIB2, OTUD6A, FGD3, CMKLR2, LTAP1, PSD2, RP11-529A4.7, GPANK1, RP11-29O13.1, SCG2, MRPS31P5, CAND2, CHMP2B, CLEC4E, RAB39A, AC016549.1,
DYNC1I1, COX6B1, FAM86C2P, H3P6, ZNF93, WASHC5, DTNA, CPEB3, VIPAS39, TBC1D26, FAM234B, FRG2C, RP11-367G18.2, CALHM6, ZNF501, ZSWIM6, PODXL2, CUTA, UNKL, RPL32P29, RPL7AP30, RPS4X, RP11-551L14.4, IFIT5, WBP2NL,
AL049794.1, TMEM210, ARID4B, ASB11, NKAIN1, PRLR, MARCKSL1, SPDYE6, ZNF7, NSG1, IAH1, PRCD, HSPA4L, NPIPP1, GOLPH3L, GPR22, AC005752.10, ACYP1, PCDHGB8P, CICP11, PRIM1, GKAP1, BFSP1, DPF3, SELENOW,
GNB3, SFRP4, EEF1A1P9, ACSM6, ZNF175, BROX, PON3, ZFYVE27, FBXW11, ARL4D, IPO9, NIFKP4, ADAM11, INSR, NIPA1, SFR1, ZNF232, AC016739.2, SYCP1, PLXNB3, RGSL1, GUCY1A1, WASHC3, CNTNAP2, NUDT2,
BCL11B, AC013474.4, RIC1, AARSD1, GPRASP3, VSTM2B, NDUFB1, TBCK, TMEM233, DLGAP2, IGFL2, TMEM59L, PCDH17, ARPC4, TMED8, RAB6B, ODC1, EI24, SVIP, TPD52, RPS6KL1, ETFB, LOC102724560, RP11-124L9.2, RP11-333E13.2,
DUSP26, CLNK, PLPP1, GPR162, PRR15L, TMEM44, TRMO, ATP6V1G1, CCT6A3P, CBLN2, H2BW2, AC017081.1, AC017081.3, PABPC1L, HIBADH, ZNF536, FBP1, HDAC2, RP1-223H12.5, ZDHHC11, SLC25A53, OPTN, USE1, ZNF408, IRF2,
ARHGAP19-SLIT1, RNF20, BLACE, PLA2G2C, TULP4, SP140L, CTC-539A10.7, CBX3P2, RBM45, GPHRB, HAND2, COPRS, SLC15A4, SMG1P7, BNC2, METTL6, HMX2, TMOD1, PRR19, ATF3, RINL, ZFP30, C10orf71, RPL39L, ISCA2

Transcription factor: NR4A3 (nuclear receptor subfamily 4 group A member 3)
